Magnetospira sp. QH-2: curated Gene Ontology annotations
Source: UniProt-GOA
Evidence codes: ISS sequence or structural similarity

magnetosome membrane (cellular component, GO:0110146)
- mamB (Magnetosome protein MamB): located in, ISS
